negative regulation of long-chain fatty acid import across plasma membrane
Bos taurus, Gene Ontology annotations

Any process that decreases the rate, frequency or extent of plasma membrane long-chain fatty acid transport. Plasma membrane long-chain fatty acid transport is the directed movement of long-chain fatty acids across the plasma membrane.

Identifier: GO:0010748
Synonyms: negative regulation of plasma membrane long-chain fatty acid transport
Parent terms: is a regulation of long-chain fatty acid import across plasma membrane; is a negative regulation of transmembrane transport; is a negative regulation of long-chain fatty acid import into cell
Regulates: negatively regulates long-chain fatty acid import across plasma membrane
Aspect: biological process
Evidence codes: IEA electronic annotation

Genes annotated directly (3):
- IRS2 (insulin receptor substrate 2): involved in, IEA
- AKT1 (AKT serine/threonine kinase 1): involved in, IEA
- THBS1 (thrombospondin 1): involved in, IEA
